# transcription by RNA polymerase II

Organism: Macaca mulatta
Source: Gene Ontology annotations
Aspect: biological process
Evidence codes: IBA biological aspect of ancestor; IEA electronic annotation

The synthesis of RNA from a DNA template by RNA polymerase II (RNAP II), originating at an RNA polymerase II promoter. Includes transcription of messenger RNA (mRNA) and certain small nuclear RNAs (snRNAs).

Genes annotated directly (8):
- DRAP1 (DR1 associated protein 1): involved in, IBA
- ERCC2 (ERCC excision repair 2, TFIIH core complex helicase subunit): involved in, IBA; IEA
- GTF2H1 (general transcription factor IIH subunit 1): involved in, IBA; IEA
- GTF2H5 (general transcription factor IIH subunit 5): involved in, IBA
- POLR2E (RNA polymerase II, I and III subunit E): involved in, IBA; IEA
- POLR2F (RNA polymerase II, I and III subunit F): involved in, IEA; IBA
- POLR2J (RNA polymerase II subunit J): involved in, IEA; IBA
- TAF13 (transcription initiation factor TFIID subunit 13): involved in, IEA; IBA

Genes annotated directly: involved in, IEA (60):
PRDM4, TAF3, DDX21, TAF1L, MED4, POLR2D, ERCC3, CDK9, SNAPC5, GTF2A2, GTF2E1, CCNT1, RPAP1, SNAPC2, GTF2F2, GTF2A1, TAF9, MED16, ELL3, LOC106994494, LDB1, POLR2G, TFDP1, POLR2C, CCNK,
TAF1, TBPL2, NXPE3, ARRB2, BRF2, CCNT2, TAF4B, POLR2A, GTF2E2, POLR2B, NKX2-8, TAF7, CDK12, GCM2, LHX1, GTF2I, TAF4, TAF9B, GCM1, POLR2H, THRA, ELOA, GTF2B, EDN1, NFIL3,
SUPT3H, SUPT16H, POLR2I, GTF2A1L, GTF2H3, TBP, GTF2IRD1, AK6, GTF2H4, ZNF768

Further genes annotated to more specific terms (167):
A0A1D5Q9P6, A0A1D5RDF2, A0A5F7ZIA4, AICDA, ANXA2, APEX1, APOBEC2, ARID5B, ARMC5, ASF1A, ASF1B, ASH2L, ATAD2, ATAD2B, ATF2, ATF4, BRD2, BRD3, BRD7, C5AR1, CCNH, CDC73, CDK11, CDK7, CREB1,
CTCFL, CTR9, DPY30, EAF1, EAF2, EGR1, ELL, ELL2, ELOB, ELOC, ELOF1, ENY2, EP300, EPOP, ESR1, F6TR90, F6XRN0, F7HPQ7, F7HPQ9, FAM47E, FOXE3, GLYR1, GTF2F1, GTF2H2, HEMK2,
HIRA, HLTF, ICE1, ICE2, INTS1, INTS10, INTS11, INTS12, INTS13, INTS14, INTS15, INTS2, INTS3, INTS4, INTS5, INTS6, INTS7, INTS8, INTS9, IWS1, KAT7, KAT8, KDM5A, KMT2A, LEO1,
LOC693756, LOC713490, MACROH2A1, MAZ, MED1, MED8, MEN1, MNAT1, MYOCD, MYZAP, NCBP1, NCBP2, NCOA1, NELFA, NELFB, NELFCD, NELFE, NOC2L, NR1H3, OGG1, PADI2, PAF1, PCF11, PCID2, PHF2,
POLR2M, PPP1CA, PPP1R10, PPP2R1A, PRMT3, RAD54L2, RARA, RBBP5, RBX1, RPRD1A, RPRD1B, RTF1, RXRA, SART3, SCAF8, SETD2, SETX, SGF29, SIRT7, SKIC8, SMARCA4, SMARCB1, SMARCD1, SNAPC1, SNAPC3,
SNAPC4, SPHK2, SPI1, SSRP1, SSU72, SUB1, SUPT4H1, SUPT5H, SUPT6H, TAF10, TAF11, TAF12, TAF2, TAF5, TAF6, TAF6L, TAF7L, TAF8, TCEA1, TCEA2, TCEA3, TCEANC, TCEANC2, TET1, TET2,
TFCP2, THRB, TOX4, TP53, TRMT112, USP15, VDR, VPS72, WBP2, WDR5, WDR82, XRN2, ZBTB1, ZC3H8, ZIC3, ZMYND11, ZNHIT1

Identifier: GO:0006366
Synonyms: transcription from Pol II promoter; transcription from RNA polymerase II promoter
Parent terms: is a DNA-templated transcription
Child terms with annotated genes: RNA polymerase II promoter clearance (8); transcription initiation at RNA polymerase II promoter (117); transcription elongation by RNA polymerase II (54); termination of RNA polymerase II transcription (9); mRNA transcription by RNA polymerase II (36); snRNA transcription by RNA polymerase II (11); transcription pausing by RNA polymerase II (6)
